GO term: ceramide kinase activity
Species: Canis lupus familiaris
Database: Gene Ontology annotations
Description: Catalysis of the reaction: an N-acylsphing-4-enine + ATP = ADP + an N-acylsphing-4-enine 1-phosphate + H+.
Identifier: GO:0001729
Parent terms: is a lipid kinase activity
Aspect: molecular function
Evidence codes: IBA biological aspect of ancestor; IEA electronic annotation

Genes annotated directly (2):
- CERK (ceramide kinase): enables, IEA
- AGK (acylglycerol kinase): enables, IEA; IBA
